Organism: Mus musculus
Source: Mouse Genome Informatics, Mammalian Phenotype annotations of single-gene genotypes

Genes whose perturbation gives this phenotype (3):
- Ece1 (endothelin converting enzyme 1): Ece1<tm1Reh>/Ece1<tm1Reh> PMID:9449665
- Mitf (melanogenesis associated transcription factor): Mitf<Mi-b>/Mitf<Mi-b> PMID:8947051; Mitf<Mi-b>/Mitf<+> PMID:8947051
- Rab27a (RAB27A, member RAS oncogene family): Rab27a<ash>/Rab27a<ash>

Phenotype: abnormal Harderian gland pigmentation
any anomaly in the coloring of the sebaceous gland located behind the eyeball in the orbit that excretes fluid that facilitates movement of the third eyelid, due to changes in the amount, shape, or distribution of cells producing pigment
Identifier: MP:0003798
Parent terms: is a abnormal Harderian gland morphology; is a abnormal extracutaneous pigmentation
